Protein-serine O-palmitoleoyltransferase porcupine (PORCN)
Therapeutic Target Database, clinical trial target

Gene: PORCN
Synonyms: Protein-cysteine N-palmitoyltransferase porcupine; Protein MG61; PORCN
Class: Acyltransferase
EC number: EC 2.3.1.250
Function: protein-cysteine N-palmitoyltransferase that modulates the processingof Wnt proteins by mediating serine palmitoylation of Wnt family members.

Drugs by highest clinical status
Phase 1: ETC-1922159 (inhibitor); LGK974 (inhibitor); RXC006
